microRNA set: tRNA (guanine-N1-)-methyltransferase activity (GO:0009019)
Species: Mus musculus
Database: miEAA, GO Annotations indirect mature

microRNAs (29):
mmu-miR-34b-5p mmu-miR-1195 mmu-miR-546 mmu-miR-759 mmu-miR-1199-5p mmu-miR-3106-5p mmu-miR-10b-5p mmu-miR-5135 mmu-miR-339-5p mmu-miR-1896 mmu-miR-706 mmu-miR-298-5p mmu-miR-449a-5p mmu-miR-136-5p mmu-miR-3089-5p mmu-miR-34c-5p mmu-miR-466f-3p mmu-miR-449c-5p mmu-miR-665-3p mmu-miR-34a-5p mmu-miR-24-3p mmu-miR-804 mmu-miR-3079-5p mmu-miR-3082-5p mmu-miR-139-5p
mmu-miR-709 mmu-miR-10a-5p mmu-miR-342-3p mmu-miR-449b
